rhinovirus B3: curated Gene Ontology annotations
Source: UniProt-GOA
Evidence codes: ISS sequence or structural similarity

host cell cytoplasm (cellular component, GO:0030430)
- Q82081 (Genome polyprotein): located in, ISS

host cell nucleus (cellular component, GO:0042025)
- Q82081: located in, ISS

positive stranded viral RNA replication (biological process, GO:0039690)
- Q82081: involved in, ISS

symbiont-mediated activation of host autophagy (biological process, GO:0039520)
- Q82081: involved in, ISS

symbiont-mediated suppression of host mRNA export from nucleus (biological process, GO:0039522)
- Q82081: involved in, ISS

symbiont-mediated suppression of host translation initiation (biological process, GO:0039606)
- Q82081: involved in, ISS

ribonucleoside triphosphate phosphatase activity (molecular function, GO:0017111)
- Q82081: enables, ISS
